# isoamylase complex (GO:0043033)

Organism: Homo sapiens
Source: miEAA, GO Annotations indirect mature

microRNAs (9):
hsa-miR-374a-5p, hsa-miR-192-5p, hsa-miR-455-3p, hsa-miR-26b-5p, hsa-miR-484, hsa-miR-191-5p, hsa-miR-215-5p, hsa-let-7b-5p, hsa-miR-155-5p
